# DKFZp762D096

Organism: Homo sapiens
Source: miEAA, NPInter mature

microRNAs (2):
- hsa-miR-92a-1-5p
- hsa-miR-155-3p
